Pantetheine 4'-phosphate
Homo sapiens, Harmonizome dataset HMDB Metabolites of Enzymes

A phosphopantetheine that has formula C11H23N2O7PS. (Chemical Entities of Biological Interest Ontology, CHEBI_16858)

Link: http://www.hmdb.ca/metabolites/HMDB01416
Set type: metabolite
Association: protein-metabolite associations by manual literature curation
Measurement: association by literature curation

Genes (11):
ALDH1L2, COASY, ENPP1, ENPP3, FASN, NDUFAB1, PANK1, PANK2, PANK3, PANK4, PPCDC
